DRGX (dorsal root ganglia homeobox)
Homo sapiens, ChEA3 tissue library, retina

Content: genes co-expressed with the factor in samples of this tissue

Co-expressed genes (300):
RP11-309L24.4 AC023274.4 RP11-144C9.1 RP11-18O11.2 GARIN4 NIPAL4 RPEP6 RP11-432M24.4 KRT32 RP11-131M6.3 HMGB3P31 RP11-779O18.2 KRT38 KCP PIP5K1P2 PCDH20 RP11-803A13.1 RP11-511B7.1 RP11-843B15.3 OR10AC1 TTLL6 ADA AC026954.6 LMNTD2 GGT8P
KRTAP4-9 UBE2V1P3 RHOT1P1 SAP30 RP11-97N10.1 AC027612.4 NPBWR1 CTB-113I20.1 RP11-16O13.1 CTD-3233P19.7 PRELID3BP3 PSG4 SPACA1 RP11-96F8.1 FEM1AP2 CYCSP6 TGFBI RPS12P18 CAPN5 KRT37 MELTF CEACAMP5 FTLP16 EVC RP11-125A15.3
AC128677.3 FOSB FER1L4 TIMP2 KRT43P AC018696.1 BX842568.4 RP11-589M4.2 RP11-927P21.8 RP11-157J24.1 FOLR3 KRT33A CYP24A1 DEFB109D RP4-631H13.6 CTSH RP11-65J3.6 RP11-359P18.1 IGKV2-40 RP11-411B10.5 CTC-398G3.6 AC003958.1 KRT41P TP53TG3D RP11-857B24.3
SMCP IGKV2D-40 RTN4RL2 AL138706.1 IL12A ACTG1P13 GALNT12 SNRPCP13 CEACAMP11 PGGHG AC007562.1 BIN2P2 MRPS17P9 PNLIPRP3 ACKR3 FRG1CP RP3-412A9.15 AF001550.9 RP11-490D19.11 SLIT3 RP11-435I10.3 CYP1A1 SLITRK4 PLEKHG4 GS1-164F24.1
DDX43 RP11-66C24.1 RP1-258N20.3 RPLP0P7 CYP4F36P UGT1A8 MNMIP1 DOCK2 SCGB1D5P SLC16A6P1 RP11-19P22.10 JUN GRN RIDA PITPNM3 DIO2 RP11-583F2.6 JPH2 AMTN OR2A5 AF146191.6 ULK4P1 DUSP23 HRK CAP2
RP11-146E13.5 MATN2 AC006483.5 KANK2 PCDHB17P SPDL1 SLC9A3 KRT35 OR10Y1P SNX18P10 RP11-100G15.7 TBC1D3P7 LILRP1 HSPB2-C11orf52 OXTR LONRF2P1 COL11A1 SNRPCP11 SYTL5 OR4A49P INSYN2B LAMA4 CYCSP23 SCGB1A1 AC090958.5
SMAD6 ATP23 SRP68P3 LPIN3 PLPP1 OPN3 RP1-15D7.1 PPME1 OSBPL7 ACBD4 MLLT10P2 SLC44A5 HCG4P11 AC018867.1 RP11-579D7.8 IGFL1 RP4-789D17.4 RPS23P10 AC015922.7 ATOH8 GOLGA8T MST1 WIZP1 ASIC2 RPS6KA3
VSIG8 XXBAC-BPG32J3.20 ACCS MROH2A RP13-104F24.3 NPTXR FRG1JP OR2C3 LYARP1 GNAI2P1 RP11-240G22.1 RARRES2P1 PROS1 RP13-104F24.1 EVC2 VPS13A CCDC120 HGSNAT GTF2IP23 ZFP36L1 RP11-278J20.2 KRT31 ERICH1 EPOR CYP1D1P
MAFIP RP11-798G7.4 MOSPD1 USP35 RLN3 RBM24 CALCOCO2 PLCB4 RP11-379B18.1 EIF4EP1 RPS6P8 FTH1P27 RP11-494K3.2 ABCB5 PIM1 RP11-190A12.7 RP11-804F13.2 TNIK RP11-927P21.5 HMGB3P10 FAM47C CDH24 CTB-47B8.1 BP-21264C1.1 OOEP
JAZF1 TEPSIN GFRA1 PGRMC2 GAB2 CD27 RP11-294J22.5 PLGLA SP5 BMP1 BX842568.2 PPT2-EGFL8 RGL3 KRT33B GS1-124K5.7 RP11-340E6.1 XXBAC-BCX360G3.2 XXBAC-BPG541D20.6 XXBAC-BPG554J19.2 RPS10P28 GNRH1 RP11-455B2.9 RP1-138B7.4 FZD1 FAM106C
AC080125.1 STK36 ARL4A PDIA3P2 FGF7P2 CTD-3088G3.4 PLCD3 ERAP2 TBC1D10C RP11-430K21.2 RP11-434D2.10 CTD-2515H24.1 C10orf62 PGM5 AC242988.1 RP11-252P18.1 TLE1 RARRES2 RP11-488L18.4 PYDC2 AP1G2 RP11-144H23.2 TBC1D3P5 CTD-2313N18.7 RP11-19N8.2
GASK1B PRICKLE4 BNIP3P23 FOXQ1 MDGA1 KCTD8 CFAP73 MST1P2 CTD-2235C13.1 RP11-397J20.1 BAMBI ID3 DPPA5 TEKT4 AMOTL2 AHSA2P ULK4P3 SPATA25 RFNG RP11-219A15.1 APOBEC3H MIR1915HG BOK CTBP2P6 TBC1D3L
